# integrin alpha2-beta1 complex

Organism: Homo sapiens
Source: Gene Ontology annotations
Aspect: cellular component
Evidence codes: IBA biological aspect of ancestor; IDA direct assay; IEA electronic annotation; IPI physical interaction

An integrin complex that comprises one alpha2 subunit and one beta1 subunit.

Genes annotated directly (3):
- ITGA2 (integrin subunit alpha 2): part of, IPI PMID:14681217; IDA PMID:24823363; IBA
- ITGB1 (integrin subunit beta 1): part of, IPI PMID:14681217; IDA PMID:24823363
- LYN (LYN proto-oncogene, Src family tyrosine kinase): part of, IEA

Identifier: GO:0034666
Synonyms: VLA-2 complex
Parent terms: is a integrin complex
